Organism: Homo sapiens
Source: DSigDB
Evidence: approved drug, ChEMBL activity

Targets (7):
- CYP2C19 (cytochrome P450 family 2 subfamily C member 19)
- AR (androgen receptor): Potency 7943.3 nM
- CYP2C9 (cytochrome P450 family 2 subfamily C member 9)
- NR3C1 (nuclear receptor subfamily 3 group C member 1): Potency 25118.9 nM
- CYP2D6 (cytochrome P450 family 2 subfamily D member 6 (gene/pseudogene))
- CYP3A4 (cytochrome P450 family 3 subfamily A member 4)
- CYP1A2 (cytochrome P450 family 1 subfamily A member 2)

Compound: carbamazepine
